Organism: Mus musculus
Source: miEAA, GO Annotations indirect mature

microRNAs (1):
mmu-miR-425-5p

microRNA set: positive regulation of nucleoside transport (GO:0032244)
